Organism: Homo sapiens
Source: ChEA3 tissue library, ovary
Content: genes co-expressed with the factor in samples of this tissue

Co-expressed genes (300):
ZNF33A, CTD-2553L13.7, RP11-1081M5.3, MACROD2, LGR5, RP3-454G6.2, ZNF33BP1, RP11-366M4.8, INO80D, SCGB2B3P, ZNF518A, ZNF443, EPC1, ZNF181, CHL1, ATP5MFP3, RFC5P1, TMEM252, AKAP19, ZNF208, ERBB4, ZNF626, RP11-366M4.6, SOD2P1, DMKN,
ZC3H11A, PHIP, PREX2, ZFP62, PLXDC2, RHEX, UBA2, KANSL1L, RP13-213K19.1, ZBTB44, ARHGAP12, CREB1, ZNF599, ZKSCAN8, ZNF322, SESN3, RP5-1050K3.3, MINDY2, LRBA, TMPRSS11GP, NTAN1P3, BMPR2, PTH2R, NDUFS1, ZNF678,
ECEL1P1, RICTOR, ZNF709, CIAO2AP2, ZNF117, WDR48, DIRC3, ITM2B, RP11-560O20.1, BIRC6, ZNF292, KIDINS220, KMT2C, ZNF33CP, RP11-311B14.1, SNTB2, ZBTB10, ALPG, RP11-277I20.2, BICRAL, SUCO, ZNF25, IRF2BP2, RP11-554D15.2, PCMTD2,
TIA1, HSPE1P11, ZMYM2, CCDC146, SF3B1, ZNF680, BNIP3P40, SFT2D2, RNF144B, RPL12P20, ZNF254, NIPA2P2, METTL24, CRISP3, CCNG2, GTF2I, OXR1, RNASET2, DDX6, FNBP1L, AC104058.1, RAB11FIP1P1, GLIS3, SORT1, RIF1,
TACC1P1, ZNF644, RP11-427P5.2, RNF152, AP000769.1, VPS13C, AC007204.3, USP53, CTHRC1, EPB41L5, PCMTD1, RP11-301M17.2, ZBTB8OSP1, ASRGL1, PPP1R9A, ZNF91, USP6NL, ATP5MKP1, CD24, FAM8A1, ADCYAP1R1, RBM39, TNKS, PLCG2, EPM2AIP1,
ARHGAP5, AC092170.1, VMP1, KDM5B, ZNF33B, PCDHB3, RALGAPB, ATF7IP, ZBTB41, WDR26, PTPN4, ZMYM4, RP11-313J2.1, TRIM38, RP11-211A18.1, PCNAP1, KIAA1217, ZNF708, MALT1, HIBCH, AC003989.3, ZNF700, SUB1, SPRY1, MYH10,
PPP4R2, ZNF253, RLIM, AC078899.4, CHMP1B2P, ZNF737, NCKAP1, CLOCK, ZNF770, WASL, NAB1, ZNF197, SLC35F5, RP11-311H10.7, MKLN1, DYRK2, ZBED6, CREBRF, PLEKHG1, PREPL, RP11-629O1.3, ALG10B, RP11-2A1.1, RP13-644M16.5, RP11-62H7.3,
RP11-420A21.1, ADNP, SELENOP, BMPR1A, LRRC41, RP11-460E7.9, SLC30A6, RP11-605P22.1, TCF12, MGAT4A, NRCAM, ZNF608, SP3, RTP3, RP11-191H23.1, ATM, MAN1A2, NUDT3, UBR2, TMEM47, RP11-89K10.2, ZBTB37, RPL37, FAM135A, HSPE1P13,
NIPBL, MIA3, STON1, COL9A2, CTC-523E23.9, TTC3, ZNF250, CDH11, ZNF564, WDFY3, C1QTNF7, SOS1, DDX17, TMPRSS11CP, COL6A3, FEM1B, SLC27A6, KLHL24, ZBTB1, HIPK3, UBN2, NUDT19P4, GLRX5, TBL1XR1, RP11-530N7.2,
RIMBP3C, PIAS2, RBM12B, ZNF107, ARID4B, CAPN7, ZNF623, THUMPD1, PAIP1, TASOR2, SSR1, CTNNB1, PTPN14, RPL7L1P2, LPP, SPIN1, USP54, ATP2B4, ARL5B, XKR4, EXOC4, CARF, BDH2, CDHR1, FHIP2A,
CNTN1, ESRRG, SLC26A2, HINT1P2, TRIP12, C1orf198, LIMS1, THADA, RP11-201O14.1, OGT, GARRE1, MACF1, FAM110C, ATOSA, PEX1, CDH18, BSNDP2, FZD3, ASH1L, MTND2P17, TMEM260, DNAJC10, BRWD1, RP11-169K17.2, DMXL1,
MTND5P5, SYNE2, ZNF493, FILIP1, MYO9A, PLA2G12A, ZNF440, EPCAM, ZNF558, PHC3, SPG11, ZNF800, ZNF451, KCTD12, MAP9, PAWR, ITCH, OSBPL10, MRPS30, ZNF354B, RP11-255H23.2, DCDC2, ZNF84, SPAST, ACBD3

Transcription factor: ZNF248 (zinc finger protein 248)
